GO term: positive regulation of dendritic spine development
Species: Mus musculus
Database: Gene Ontology annotations
Description: Any process that increases the rate, frequency, or extent of dendritic spine development, the process whose specific outcome is the progression of the dendritic spine over time, from its formation to the mature structure.
Identifier: GO:0060999
Parent terms: is a positive regulation of developmental process; is a regulation of dendritic spine development
Regulates: positively regulates dendritic spine development
Child terms with annotated genes: positive regulation of dendritic spine morphogenesis (37)
Aspect: biological process
Evidence codes: IDA direct assay; IEA electronic annotation; IGI genetic interaction; IMP mutant phenotype; ISO sequence orthology; ISS sequence or structural similarity

Genes annotated directly (17):
- Shank3 (SH3 and multiple ankyrin repeat domains 3): involved in, IMP (occurs in hippocampal neuron) PMID:21795692
- Psen1 (presenilin 1): involved in, IEA; ISO
- Apoe (apolipoprotein E): acts upstream of or within, ISO
- Neurl1a (neuralized E3 ubiquitin protein ligase 1A): involved in, IDA PMID:22153079
- Dlg5 (discs large MAGUK scaffold protein 5): involved in, IMP PMID:25232112
- Fmr1 (fragile X messenger ribonucleoprotein 1): involved in, IDA PMID:18539120
- Llph (LLP homolog, long-term synaptic facilitation (Aplysia)): involved in, IMP PMID:26961175
- Rac1 (Rac family small GTPase 1): acts upstream of or within, IGI with Kalrn (occurs in spinal cord dorsal horn) PMID:25865668; IMP (occurs in spinal cord dorsal horn) PMID:25865668
- Palm (paralemmin): involved in, IDA PMID:18287537
- Shank1 (SH3 and multiple ankyrin repeat domains 1): involved in, ISS; ISO; IEA
- Mapkapk5 (MAP kinase-activated protein kinase 5): acts upstream of or within, IGI with Mapk6 (occurs in hippocampal neuron) PMID:22508986; IMP (occurs in brain) PMID:22508986
- Camk1 (calcium/calmodulin-dependent protein kinase I): involved in, ISS; IEA; ISO
- Mapk6 (mitogen-activated protein kinase 6): acts upstream of or within, IGI with Mapkapk5 (occurs in hippocampal neuron) PMID:22508986
- Foxo6 (forkhead box O6): involved in, IMP (occurs in hippocampal neuron) PMID:23222102
- D16Ertd472e (DNA segment, Chr 16, ERATO Doi 472, expressed): involved in, IMP PMID:27404227
- Cpeb3 (cytoplasmic polyadenylation element binding protein 3): involved in, IDA PMID:22153079
- Nlgn1 (neuroligin 1): involved in, IMP (occurs in hippocampal pyramidal neuron) PMID:23143522; ISS; ISO

Genes annotated directly: involved in, ISO; IEA (4):
- Cfl1 (cofilin 1, non-muscle)
- Itsn1 (intersectin 1 (SH3 domain protein 1A))
- Lpar1 (lysophosphatidic acid receptor 1)
- Nlgn2 (neuroligin 2)

Genes annotated directly: involved in, ISO (14):
- Arf1 (ARF GTPase 1)
- Cdkl5 (cyclin dependent kinase like 5)
- Crebbp (CREB binding protein)
- Eif4g2 (eukaryotic translation initiation factor 4, gamma 2)
- Grn (granulin)
- Il2 (interleukin 2)
- Mecp2 (methyl CpG binding protein 2)
- Mtor (mechanistic target of rapamycin kinase)
- Nlgn3 (neuroligin 3)
- Nr3c1 (nuclear receptor subfamily 3, group C, member 1)
- Pbrm1 (polybromo 1)
- Ppp1r9a (protein phosphatase 1, regulatory subunit 9A)
- Tsc2 (TSC complex subunit 2)
- Zmynd8 (zinc finger, MYND-type containing 8)

Further genes annotated to more specific terms (37):
Baiap2, Slc30a1, Mfn2, Itpka, Ptprd, Eef2k, Ephb2, Pak3, Actr2, Caprin1, Marcks, Dock4, Reln, Camk2b, Lrp8, Opa1, Srcin1, Caprin2, Stau2, Afdn, Mfn1, Bhlhb9, Pafah1b1, Kalrn, Cttn,
Cux2, Tiam1, Il1rapl1, Xlr4b, Dnm1l, Dhx36, Xlr3b, Elmo2, Cask, Actr3, Dbn1, Mapre3
